GO term: calmodulin-dependent protein phosphatase activity
Species: Xenopus tropicalis
Database: Gene Ontology annotations
Description: Catalysis of the reaction: protein serine/threonine phosphate + H2O = protein serine/threonine + phosphate, dependent on the presence of calcium-bound calmodulin.
Identifier: GO:0033192
Synonyms: calcium- and calmodulin-dependent protein phosphatase activity; calcium/calmodulin-dependent protein phosphatase activity
Parent terms: is a calcium-dependent protein serine/threonine phosphatase activity
Aspect: molecular function
Evidence codes: IBA biological aspect of ancestor; IEA electronic annotation

Genes annotated directly (3):
- ppp3ca (protein phosphatase 3, catalytic subunit, alpha isozyme): enables, IEA; IBA
- ppp3cb (protein phosphatase 3, catalytic subunit, beta isozyme): enables, IEA; IBA
- ppp3cc (protein phosphatase 3, catalytic subunit, gamma isozyme): enables, IEA; IBA
